Organism: Macaca mulatta
Source: Gene Ontology annotations
Aspect: biological process
Evidence codes: IEA electronic annotation

Genes annotated directly (1):
- ZFP57 (ZFP57 zinc finger protein): involved in, IEA

GO term: autosome genomic imprinting
The establishment of epigenetic modifications (imprints) in autosomal (non-sexual) chromosomes during gametogenesis, and propagation of these imprints during the organism's life. Genomic imprinting leads to an asymmetry between the maternal and paternal alleles and differential expression of the corresponding alleles. This can happen through heterochromatin formation or differential chromatin loop formation.
Identifier: GO:0141068
Synonyms: autosomal genomic imprinting; genomic imprinting of autosomal genes
Parent terms: is a genomic imprinting
